Organism: Homo sapiens
Source: Probes & Drugs

Targets (7):
- GRIN3A (glutamate ionotropic receptor NMDA type subunit 3A): biochemical pActivity 4.48
- GRIN2B (glutamate ionotropic receptor NMDA type subunit 2B): biochemical pActivity 4.48
- GRIN2C (glutamate ionotropic receptor NMDA type subunit 2C): biochemical pActivity 4.48
- GRIN2A (glutamate ionotropic receptor NMDA type subunit 2A): biochemical pActivity 4.48
- GRIN3B (glutamate ionotropic receptor NMDA type subunit 3B): biochemical pActivity 4.48
- GRIN2D (glutamate ionotropic receptor NMDA type subunit 2D): biochemical pActivity 4.48
- GRIN1 (glutamate ionotropic receptor NMDA type subunit 1): biochemical pActivity 4.48

Compound: Adamantan-1-ylmethanamine
